MRE 2029F20
Homo sapiens, DGIdb

Targets (4):
- ADORA2B (adenosine A2b receptor): inhibitor; GuideToPharmacology
- ADORA1 (adenosine A1 receptor): inhibitor; GuideToPharmacology
- ADORA2A (adenosine A2a receptor): inhibitor; GuideToPharmacology
- ADORA3 (adenosine A3 receptor): inhibitor; GuideToPharmacology
